GO term: phosphate ion transport
Species: Candidozyma auris
Database: Gene Ontology annotations
Description: The directed movement of phosphate ions into, out of or within a cell, or between cells, by means of some agent such as a transporter or pore.
Identifier: GO:0006817
Parent terms: is a inorganic anion transport
Child terms with annotated genes: phosphate ion transmembrane transport (2)
Aspect: biological process
Evidence codes: IEA electronic annotation

Genes annotated directly (2):
- CJI97_001140: acts upstream of or within, IEA
- CJI97_001580: acts upstream of or within, IEA

Further genes annotated to more specific terms (2):
B9J08_004038, B9J08_004825
